Relations of Homo sapiens RASSF10 in curated interaction databases, through Pathway Commons

RASSF10 interacts with ANXA1 (IntAct/BioGRID) [PMID 24366813]; ATP6V1E2 (IntAct/BioGRID) [PMID 32296183]; AZGP1 (IntAct/BioGRID) [PMID 24366813]; C1orf35 (IntAct/BioGRID) [PMID 24366813]; CBY1 (IntAct/BioGRID) [PMID 32296183]; CCDC116 (IntAct/BioGRID) [PMID 32296183]; CCDC183 (IntAct/BioGRID) [PMID 32296183]; CCDC85C (IntAct/BioGRID) [PMID 24366813]; CEP57 (IntAct/BioGRID) [PMID 32296183]; CEP70 (IntAct/BioGRID) [PMID 32296183]; CPVL (IntAct/BioGRID) [PMID 24366813]; CSNK2A1 (IntAct/BioGRID) [PMID 24366813]; CSNK2B (IntAct/BioGRID) [PMID 24366813]; CSTA (IntAct/BioGRID) [PMID 24366813]; CTSD (IntAct/BioGRID) [PMID 24366813]; DDB1 (IntAct/BioGRID) [PMID 24366813]; DOCK7 (IntAct/BioGRID) [PMID 24366813]; DVL1 (IntAct/BioGRID) [PMID 24366813]; DVL2 (IntAct/BioGRID) [PMID 24366813]; DVL3 (IntAct/BioGRID) [PMID 24366813]; EGFL7 (IntAct/BioGRID) [PMID 32296183]; EIF1AD (IntAct/BioGRID) [PMID 32296183]; FAM110A (IntAct/BioGRID) [PMID 32296183]; FAM171A1 (IntAct/BioGRID) [PMID 32296183]; G3BP1 (IntAct/BioGRID) [PMID 24366813].
RASSF10 interacts with GADD45G (IntAct/BioGRID) [PMID 32296183]; GDI2 (IntAct/BioGRID) [PMID 24366813]; GGCT (IntAct/BioGRID) [PMID 24366813]; GNG13 (IntAct/BioGRID) [PMID 32296183]; GOLGA6L9 (IntAct/BioGRID) [PMID 32296183]; KCMF1 (IntAct/BioGRID) [PMID 24366813]; LDOC1 (IntAct/BioGRID) [PMID 32296183]; LRCH2 (IntAct/BioGRID) [PMID 24366813]; MAGEA6 (IntAct/BioGRID) [PMID 32296183]; MCM7 (IntAct/BioGRID) [PMID 24366813]; NXT2 (IntAct/BioGRID) [PMID 32296183]; PARD3 (IntAct/BioGRID) [PMID 24366813]; PCBP1 (IntAct/BioGRID) [PMID 24366813]; PKHD1 (BioGRID) [PMID 24366813]; PPP1CA (IntAct/BioGRID) [PMID 24366813]; PPP1R13B (IntAct/BioGRID) [PMID 24366813]; PRICKLE1 (IntAct/BioGRID) [PMID 24366813]; PRICKLE3 (IntAct/BioGRID) [PMID 24366813]; PTPN13 (IntAct/BioGRID) [PMID 24366813]; RASSF7 (IntAct/BioGRID) [PMID 24366813]; RBBP4 (IntAct/BioGRID) [PMID 24366813]; S100A14 (IntAct/BioGRID) [PMID 24366813]; S100A7 (IntAct/BioGRID) [PMID 24366813]; SERPINB3 (IntAct/BioGRID) [PMID 24366813]; SMG9 (IntAct/BioGRID) [PMID 32296183].
RASSF10 interacts with SMR3B (IntAct/BioGRID) [PMID 24366813]; SMU1 (IntAct/BioGRID) [PMID 32296183]; SPRR2E (IntAct/BioGRID) [PMID 24366813]; SRRM2 (IntAct/BioGRID) [PMID 24366813]; TEAD4 (IntAct/BioGRID) [PMID 32296183]; TNNI3 (IntAct/BioGRID) [PMID 32296183]; TP53BP2 (IntAct/BioGRID) [PMID 24366813, 32296183]; TRIM54 (IntAct/BioGRID) [PMID 32296183]; USP9X (IntAct/BioGRID) [PMID 24366813]; VANGL1 (IntAct/BioGRID) [PMID 24366813]; WNT11 (IntAct/BioGRID) [PMID 32296183].